choroid plexus (part 3 of 5)
Mus musculus, Alliance of Genome Resources curated wild-type expression

Identifier: EMAPA:32741
Parent terms: part of brain; part of brain ventricle and choroid plexus
Child terms with annotated genes: lateral ventricle choroid plexus (326); 3rd ventricle choroid plexus (15); 4th ventricle choroid plexus (333); choroid plexus epithelium (29); choroid plexus stroma (11)
Aspect: anatomical structure

Genes expressed here, continued:
- Ikzf4: (TS28, RNA in situ) PMID:16602821
- Tcf7l1: (TS22, RNA in situ) PMID:14681479
- Ankrd54: (TS28, RNA in situ) PMID:16602821
- Grin3b: (TS28, RNA in situ) PMID:16602821
- Fgfr4: (TS28, RNA in situ) PMID:16602821
- Ciita: (TS28, RNA in situ) PMID:16602821
- Gys1: (TS22, RNA in situ) PMID:14681479
- Ccr7: (TS28, RNA in situ) PMID:16602821
- Tbr1: (TS22, RNA in situ) PMID:14681479
- Dnali1 (dynein, axonemal, light intermediate polypeptide 1): (TS27, immunohistochemistry) PMID:29317443
- Lss: (TS22, RNA in situ) PMID:12466854
- Mtmr6: (TS22, RNA in situ) PMID:14681479
- Neurod4: (TS28, RNA in situ) PMID:16602821
- Atp1a1: (TS27, immunohistochemistry) PMID:28746879; (TS28, immunohistochemistry) PMID:28746879; 3 more
- Fzd7: (TS22, RNA in situ) PMID:14681479; (TS20, RNA in situ) PMID:17582687
- Hdac10: (TS28, RNA in situ) PMID:16602821
- Top2a: (TS22, RNA in situ) PMID:14681479
- Psmc3: (TS22, RNA in situ) PMID:14681479
- Drd2 (dopamine receptor D2): (TS28, RNA in situ) PMID:16602821; (TS22, RNA in situ) PMID:14681479
- E4f1: (TS22, RNA in situ) PMID:14681479
- Otx2: (TS28, RNA in situ) PMID:16602821; (TS28, immunohistochemistry) PMID:28746879; 12 more
- Mif: (TS28, RNA in situ) PMID:16602821; (TS22, RNA in situ) PMID:14681479
- Adra2c (adrenergic receptor, alpha 2c): (TS28, RNA in situ) PMID:16602821
- Eef1a1: (TS28, RNA in situ) PMID:16602821
- Grik5 (glutamate receptor, ionotropic, kainate 5 (gamma 2)): (TS28, knock-in reporter)
- Arfgef3: (TS28, RNA in situ) PMID:16602821
- Calm3: (TS22, RNA in situ) PMID:14681479
- Spcs1: (TS22, RNA in situ) PMID:14681479
- Vps13a: (TS28, RNA in situ) PMID:16602821
- Btbd8: (TS28, RNA in situ) PMID:16602821
- Pmch: (TS22, RNA in situ) PMID:14681479
- Idh3b: (TS22, RNA in situ) PMID:14681479
- Smarca5: (TS21, RNA in situ) PMID:11359880
- Eif3a: (TS28, RNA in situ) PMID:16602821
- Clxn (calaxin): (TS23, RNA in situ) PMID:21267068
- Setmar: (TS22, RNA in situ) PMID:14681479
- Sh3bgr: (TS22, RNA in situ) PMID:14681479
- Jmjd6: (TS28, RNA in situ) PMID:16602821
- Zfp521: (TS28, RNA in situ) PMID:16602821
- Ywhaz: (TS28, RNA in situ) PMID:16602821
- Tm9sf4: (TS28, RNA in situ) PMID:16602821
- Gmnn: (TS28, RT-PCR) PMID:26882546; (TS20, RT-PCR) PMID:26882546; 2 more
- Nfia: (TS22, RNA in situ) PMID:14681479
- St6gal1 (beta galactoside alpha 2,6 sialyltransferase 1): (TS22, RNA in situ) PMID:14681479
- Chsy1: (TS22, RNA in situ) PMID:14681479
- Cacna1s: (TS28, RNA in situ) PMID:16602821
- Rubcn: (TS28, RNA in situ) PMID:16602821
- Axl: (TS28, RNA in situ) PMID:16602821
- Wdr35: (TS21, immunohistochemistry) PMID:21473986
- Ntn1: (TS28, RNA in situ) PMID:16602821
- Zbtb20: (TS28, RNA in situ) PMID:16602821
- Scrt1: (TS28, RNA in situ) PMID:16602821
- Mpdz (multiple PDZ domain crumbs cell polarity complex component): (TS28, RNA in situ) PMID:16602821
- Man2b2: (TS22, RNA in situ) PMID:14681479
- Gpc6: (TS21, RNA in situ) PMID:10480909
- Gapdh: (TS22, RNA in situ) PMID:14681479
- Cdh10: (TS22, RNA in situ) PMID:14681479
- Cdh15: (TS28, RNA in situ) PMID:16602821
- Mettl2: (TS28, RNA in situ) PMID:16602821
- Psat1: (TS22, RNA in situ) PMID:14681479
- Ctnnd1: (TS28, RNA in situ) PMID:16602821
- Akap8: (TS22, RNA in situ) PMID:14681479
- Tmprss3: (TS22, RNA in situ) PMID:12466854
- Ppp2cb: (TS28, RNA in situ) PMID:16602821
- Ddo: (TS22, RNA in situ) PMID:14681479
- Wwox: (TS28, immunohistochemistry) PMID:15026124; (TS27, immunohistochemistry) PMID:15026124; 3 more
- Lancl1: (TS22, RNA in situ) PMID:14681479
- Adcy3: (TS22, RNA in situ) PMID:14681479
- Acadl: (TS22, RNA in situ) PMID:14681479
- Ercc5: (TS28, RNA in situ) PMID:16602821
- Abcc9: (TS22, RNA in situ) PMID:14681479
- Fzd2: (TS22, RNA in situ) PMID:14681479; (TS22, RNA in situ) PMID:17953485
- Calm2: (TS22, RNA in situ) PMID:14681479
- Il10rb: (TS22, RNA in situ) PMID:14681479; (TS22, RNA in situ) PMID:12466854; 1 more
- Arf3: (TS22, RNA in situ) PMID:14681479
- Rara: (TS22, RNA in situ) PMID:14681479; (TS21, RNA in situ) PMID:10842077
- Fem1a: (TS28, RNA in situ) PMID:16602821
- Bax: (TS28, RNA in situ) PMID:16602821
- Nomo1: (TS28, RNA in situ) PMID:16602821
- Erh: (TS22, RNA in situ) PMID:14681479
- Bco1: (TS22, RNA in situ) PMID:14681479
- Plp2: (TS28, RNA in situ) PMID:16602821
- Dynlrb1: (TS28, RNA in situ) PMID:16602821
- Ndufb6: (TS22, RNA in situ) PMID:14681479
- Ncoa2 (nuclear receptor coactivator 2): (TS28, RNA in situ) PMID:16602821
- Cap1 (cyclase associated actin cytoskeleton regulatory protein 1): (TS28, RNA in situ) PMID:16602821
- Homer3: (TS22, immunohistochemistry) PMID:32070057
- Efnb1: (TS28, RNA in situ) PMID:16602821; (TS22, RNA in situ) PMID:14681479
- Pck2: (TS22, RNA in situ) PMID:14681479
- Bbc3: (TS28, RNA in situ) PMID:16602821
- Nhlrc2: (TS28, RNA in situ) PMID:16602821
- Pafah1b3 (platelet-activating factor acetylhydrolase, isoform 1b, subunit 3): (TS28, RNA in situ) PMID:16602821
- Trip6: (TS24, RNA in situ) PMID:10826496
- Pecam1: (TS28, RNA in situ) PMID:16602821; (TS26, immunohistochemistry) PMID:25810521
- Ccna2: (TS28, RNA in situ) PMID:16602821; (TS22, RNA in situ) PMID:14681479
- Grin2a: (TS28, RNA in situ) PMID:16602821
- Mapk6: (TS22, RNA in situ) PMID:14681479
- Hspa12b: (TS28, RNA in situ) PMID:16602821
- Man1a2: (TS28, RNA in situ) PMID:16602821; (TS22, RNA in situ) PMID:14681479
- Hcrt: (TS28, RNA in situ) PMID:16602821
- Dkk1: (TS27, RNA in situ) PMID:15527894
- Nrp1: (TS28, RNA in situ) PMID:16602821; (TS20, immunohistochemistry) PMID:10409677
- Bcas2: (TS28, RNA in situ) PMID:16602821
- Mmp2: (TS22, RNA in situ) PMID:34321999
- Nt5c2: (TS22, RNA in situ) PMID:14681479
- Pnpo: (TS22, RNA in situ) PMID:14681479
- Arl4a: (TS22, RNA in situ) PMID:34321999
- Paox: (TS28, RNA in situ) PMID:16602821
- Spatc1l: (TS22, RNA in situ) PMID:12466854
- Cpxm1: (TS22, RNA in situ) PMID:14681479
- Runx1t1: (TS22, RNA in situ) PMID:14681479; (TS28, RNA in situ) PMID:16602821
- Pdgfc: (TS24, immunohistochemistry) PMID:11744381
- Nme6: (TS22, RNA in situ) PMID:14681479
- Aass: (TS22, RNA in situ) PMID:14681479
- Agl: (TS22, RNA in situ) PMID:14681479
- St8sia1: (TS22, RNA in situ) PMID:14681479
- Gna13: (TS28, RNA in situ) PMID:16602821
- Arhgap5: (TS22, RNA in situ) PMID:17953485; (TS22, RNA in situ) PMID:14681479; 1 more
- Tgfbr1: (TS22, immunohistochemistry) PMID:9879710; (TS22, immunohistochemistry) PMID:7641785; 5 more
- Grtp1: (TS28, RNA in situ) PMID:16602821
- Slc1a1: (TS28, RNA in situ) PMID:16602821
- Mtcl3: (TS22, RNA in situ) PMID:14681479
- Lims1: (TS28, RNA in situ) PMID:16602821
- Arg2: (TS22, RNA in situ) PMID:14681479
- Brwd1: (TS22, RNA in situ) PMID:12466854
- Trpm2: (TS22, RNA in situ) PMID:12466854
- Cbr1: (TS22, RNA in situ) PMID:14681479; (TS22, RNA in situ) PMID:12466854
- Aspm: (TS28, RNA in situ) PMID:16602821
- Ccrl2: (TS28, RNA in situ) PMID:16602821
- Slc2a4: (TS21, RNA in situ) PMID:10965149; (TS25, RNA in situ) PMID:10965149
- Ptbp1: (TS28, RNA in situ) PMID:11231079
- Cfh: (TS28, RNA in situ) PMID:16602821
- Bclaf1 (BCL2-associated transcription factor 1): (TS28, RNA in situ) PMID:16602821
- Dvl2: (TS28, RNA in situ) PMID:16602821
- Wdr13: (TS28, RNA in situ) PMID:16602821; (TS22, RNA in situ) PMID:34321999
- Pthlh: (TS20, RNA in situ) PMID:8840192
- Sertad4b: (TS22, RNA in situ) PMID:14681479
- Cdkn1c: (TS22, RNA in situ) PMID:14681479; (TS22, RNA in situ) PMID:34321999; 2 more
- Camk4: (TS28, RNA in situ) PMID:16602821
- Myoc: (TS28, RNA in situ) PMID:10320784
- Parp2: (TS28, RNA in situ) PMID:16602821
- Hsd17b10: (TS22, RNA in situ) PMID:14681479
- Arpc1a: (TS28, RNA in situ) PMID:16602821
- Oat: (TS22, RNA in situ) PMID:14681479
- Slc38a10: (TS22, RNA in situ) PMID:14681479
- Hoxa2: (TS22, RNA in situ) PMID:14681479
- Wdr12: (TS28, RNA in situ) PMID:16602821
- Parp9: (TS28, RNA in situ) PMID:16602821
- Vamp2: (TS22, RNA in situ) PMID:14681479; (TS28, RNA in situ) PMID:16602821
- Itpr1 (inositol 1,4,5-trisphosphate receptor 1): (TS24, RNA in situ) PMID:9986730; (TS20, RNA in situ) PMID:9986730; 2 more
- Ntrk2: (TS28, RNA in situ) PMID:16602821
- Chrna7 (cholinergic receptor, nicotinic, alpha polypeptide 7): (TS28, RNA in situ) PMID:16602821
- Wt1: (TS22, RNA in situ) PMID:14681479
- Aire: (TS22, RNA in situ) PMID:12466854
- Foxp2: (TS28, RNA in situ) PMID:16602821
- Metrnl: (TS28, RNA in situ) PMID:16602821
- Colgalt2 (collagen beta(1-O)galactosyltransferase 2): (TS28, RNA in situ) PMID:16602821
- Sall4: (TS28, RNA in situ) PMID:16602821
- Mtr: (TS22, RNA in situ) PMID:14681479
- Gal: (TS28, RNA in situ) PMID:16602821
- Egr1: (TS28, RNA in situ) PMID:16602821
- Akna: (TS28, RNA in situ) PMID:16602821
- Irak4: (TS28, RNA in situ) PMID:16602821
- Arhgap44 (Rho GTPase activating protein 44): (TS28, RNA in situ) PMID:16602821
- Atg4c (autophagy related 4C, cysteine peptidase): (TS28, RNA in situ) PMID:16602821
- Ppp1r11: (TS28, RNA in situ) PMID:16602821
- Pde7b: (TS28, RNA in situ) PMID:16602821
- Atmin: (TS28, RNA in situ) PMID:16602821
- Sf1: (TS28, RNA in situ) PMID:16602821
- Mcee: (TS22, RNA in situ) PMID:14681479; (TS22, RNA in situ) PMID:34321999
- Etv6: (TS22, RNA in situ) PMID:14681479; (TS28, RNA in situ) PMID:16602821
- Smu1: (TS28, RNA in situ) PMID:16602821
- Npnt: (TS21, immunohistochemistry) PMID:11470831; (TS22, RNA in situ) PMID:21440680; 1 more
- Crim1: (TS28, RNA in situ) PMID:16602821
- Erdr1x: (TS28, RNA in situ) PMID:16602821
- Hsp90ab1: (TS28, RNA in situ) PMID:16602821
- Ptma: (TS28, RNA in situ) PMID:16602821
- Dusp3: (TS28, RNA in situ) PMID:16602821
- Olfm1: (TS28, RNA in situ) PMID:16602821
- Lcat: (TS22, RNA in situ) PMID:14681479
- Lhx5: (TS22, RNA in situ) PMID:17953485; (TS22, RNA in situ) PMID:14681479; 1 more
- Igdcc3: (TS28, RNA in situ) PMID:16602821
- Mapkbp1: (TS28, RNA in situ) PMID:16602821; (TS22, RNA in situ) PMID:14681479
- Ptprk: (TS28, RNA in situ) PMID:16602821; (TS22, RNA in situ) PMID:9510027
- Ftsj3: (TS28, RNA in situ) PMID:16602821
- Atp5mc3: (TS22, RNA in situ) PMID:14681479
- Zscan22: (TS28, RNA in situ) PMID:16602821
- Sema4b: (TS28, RNA in situ) PMID:16602821
- Fyn: (TS22, RNA in situ) PMID:14681479
- Cisd2: (TS28, RNA in situ) PMID:16602821
- Mir204: (TS20, RNA in situ) PMID:30578296; (TS22, RNA in situ) PMID:30578296
- Vdac1: (TS28, RNA in situ) PMID:16602821
- Rxrg: (TS22, RNA in situ) PMID:14681479
- Fn1: (TS20, immunohistochemistry) PMID:8937746; (TS26, immunohistochemistry) PMID:11331305
- Sema3a: (TS28, RNA in situ) PMID:16602821; (TS22, RNA in situ) PMID:14681479
- Nudt21: (TS22, RNA in situ) PMID:14681479; (TS28, RNA in situ) PMID:16602821
- Scpep1: (TS28, RNA in situ) PMID:16602821; (TS20, immunohistochemistry) PMID:16461364; 2 more
- Adipor1: (TS20, RNA in situ) PMID:15939384
- Ctsl: (TS28, RNA in situ) PMID:16602821
- Epb41l3: (TS28, RNA in situ) PMID:16602821
- Pnpla6: (TS28, RNA in situ) PMID:10640712
- Rundc1: (TS28, RNA in situ) PMID:16602821
- E2f4: (TS26, RNA in situ) PMID:9376316; (TS21, RNA in situ) PMID:9376316; 2 more
- Syt3: (TS22, RNA in situ) PMID:14681479
- Cxcl15: (TS28, RNA in situ) PMID:16602821
- Ndufa2: (TS22, RNA in situ) PMID:14681479
- Cdkn1a: (TS28, RNA in situ) PMID:16602821; (TS22, RNA in situ) PMID:14681479
- Slc7a14: (TS28, RNA in situ) PMID:16602821
- Pitpnc1: (TS28, RNA in situ) PMID:16602821; (TS28, RNA in situ) PMID:12562526
- Agps: (TS22, RNA in situ) PMID:14681479
- Klk1b4: (TS28, RNA in situ) PMID:16602821
- Ndrg2: (TS22, immunohistochemistry) PMID:16520977; (TS22, RNA in situ) PMID:14681479; 1 more
- Pcsk6: (TS22, RNA in situ) PMID:34321999
- Hgf: (TS28, RNA in situ) PMID:16602821
- Dgcr2: (TS28, RNA in situ) PMID:16602821
- Atp6v1d: (TS22, RNA in situ) PMID:14681479
- Ctps1: (TS22, RNA in situ) PMID:14681479
- Sv2b: (TS22, RNA in situ) PMID:14681479
- Asah1: (TS28, RNA in situ) PMID:16602821
- Aifm2: (TS28, RNA in situ) PMID:16602821
- Dbnl: (TS28, RNA in situ) PMID:16602821
- Pde1c: (TS28, RNA in situ) PMID:16602821
- Foxp3: (TS28, RNA in situ) PMID:16602821
- Atp2b3: (TS26, RNA in situ) PMID:10434059; (TS22, RNA in situ) PMID:14681479
- Rab18: (TS28, RNA in situ) PMID:16602821
- Capsl: (TS23, RNA in situ) PMID:21267068
- Tgfbr2: (TS23, RNA in situ) PMID:8541216; (TS24, immunohistochemistry) PMID:9879710; 8 more
- Grhl1: (TS28, RNA in situ) PMID:16602821
- Elavl1 (ELAV like RNA binding protein 1): (TS28, RNA in situ) PMID:16602821
- Dlg3: (TS28, RNA in situ) PMID:16602821
- Ercc4: (TS28, RNA in situ) PMID:16602821
- Csn3: (TS28, RNA in situ) PMID:16602821
- Abcg5: (TS22, RNA in situ) PMID:14681479
- Avpr2: (TS28, RNA in situ) PMID:16602821
- Pitx2: (TS22, RNA in situ) PMID:14681479
- Pidd1: (TS23, RNA in situ) PMID:21267068
- Th: (TS28, RNA in situ) PMID:16602821
- Adcy2: (TS28, RNA in situ) PMID:16602821
- Cds1: (TS22, RNA in situ) PMID:14681479; (TS23, RNA in situ) PMID:21267068
- Pde5a: (TS22, RNA in situ) PMID:14681479
- Rpn2: (TS22, RNA in situ) PMID:14681479
- Sall2: (TS28, RNA in situ) PMID:16602821
- Uqcrc1: (TS22, RNA in situ) PMID:14681479
- Spp1: (TS28, RNA in situ) PMID:16602821
- Acox1: (TS22, RNA in situ) PMID:14681479
- Naxe: (TS28, RNA in situ) PMID:16602821
- Btd: (TS22, RNA in situ) PMID:14681479
- Atp5po: (TS22, RNA in situ) PMID:12466854
- Hcfc2: (TS28, RNA in situ) PMID:16602821
- Flt1: (TS21, knock-in reporter) PMID:8875071; (TS28, RNA in situ) PMID:16602821; 1 more
- Comt: (TS28, RNA in situ) PMID:16602821
- Ptger4: (TS28, RNA in situ) PMID:16602821
- Cdh20: (TS22, RNA in situ) PMID:14681479; (TS28, RNA in situ) PMID:16602821
- Pabir2: (TS28, RNA in situ) PMID:16602821
- Ndufa1: (TS22, RNA in situ) PMID:14681479
- Hsd11b1: (TS22, RNA in situ) PMID:14681479
- Pax7: (TS22, RNA in situ) PMID:17953485; (TS22, RNA in situ) PMID:14681479
- Epha2: (TS28, RNA in situ) PMID:16602821
- Unc5cl: (TS28, RNA in situ) PMID:16602821
- Acaa2: (TS22, RNA in situ) PMID:14681479
- Tceanc2: (TS28, RNA in situ) PMID:16602821
- Cilk1: (TS28, immunohistochemistry) PMID:29539279
- Nsmf: (TS28, RNA in situ) PMID:16602821
- Psap: (TS28, RNA in situ) PMID:7992842; (TS22, RNA in situ) PMID:14681479; 1 more
- Mtor: (TS28, RNA in situ) PMID:16602821
- C2cd2 (C2 calcium-dependent domain containing 2): (TS22, RNA in situ) PMID:12466854
- Slc32a1: (TS22, RNA in situ) PMID:14681479; (TS28, RNA in situ) PMID:16602821
- Slitrk2: (TS28, RNA in situ) PMID:16602821
- Aatf: (TS28, RNA in situ) PMID:16602821
- Map4k3: (TS22, RNA in situ) PMID:14681479
- Creb3l4: (TS28, RNA in situ) PMID:16602821
- Top2b: (TS28, RNA in situ) PMID:16602821
- Col9a2: (TS28, RNA in situ) PMID:16602821
- Ptges: (TS22, RNA in situ) PMID:14681479
- Mfap2: (TS28, RNA in situ) PMID:16602821
- Plxnc1: (TS28, RNA in situ) PMID:16602821
- Farp1: (TS28, RNA in situ) PMID:16602821
- Adam10: (TS28, RNA in situ) PMID:11032903
- Tube1: (TS28, RNA in situ) PMID:16602821
- Aebp1: (TS22, RNA in situ) PMID:14681479; (TS22, RNA in situ) PMID:34321999; 1 more
- Hoxc5: (TS28, RNA in situ) PMID:16602821
- Ifit1: (TS22, RNA in situ) PMID:14681479
- Sulf1: (TS28, RNA in situ) PMID:16602821; (TS23, RNA in situ) PMID:17593974; 3 more
- Drd3: (TS28, RNA in situ) PMID:16602821
- Ptpn23: (TS24, knock-in reporter) PMID:19378249
- Sdhb: (TS22, RNA in situ) PMID:14681479
- Ugt1a10: (TS22, RNA in situ) PMID:14681479
- Ces2g: (TS22, RNA in situ) PMID:14681479
- Dyrk1a (dual-specificity tyrosine phosphorylation regulated kinase 1a): (TS28, RNA in situ) PMID:16602821; (TS22, RNA in situ) PMID:12466854
- Myb: (TS22, RNA in situ) PMID:14681479; (TS22, RNA in situ) PMID:34321999; 1 more
- Atic: (TS28, RNA in situ) PMID:16602821
- Mtap: (TS22, RNA in situ) PMID:14681479
- Tmem50b: (TS22, RNA in situ) PMID:14681479
- Shc4 (SHC (Src homology 2 domain containing) family, member 4): (TS22, immunohistochemistry) PMID:21117147
- Sema3c: (TS22, RNA in situ) PMID:14681479; (TS28, RNA in situ) PMID:16602821
- Sesn2: (TS28, RNA in situ) PMID:16602821
- Numbl: (TS28, RNA in situ) PMID:16602821
- Pla2g4e: (TS22, RNA in situ) PMID:14681479
- Stat5a: (TS28, RNA in situ) PMID:16602821
- Pltp: (TS22, RNA in situ) PMID:34321999
- Hnrnpdl: (TS28, RNA in situ) PMID:16602821; (TS22, RNA in situ) PMID:14681479
- Elovl7 (ELOVL fatty acid elongase 7): (TS23, RNA in situ) PMID:21267068
- Slc31a1: (TS24, RNA in situ) PMID:11391004; (TS22, RNA in situ) PMID:14681479; 3 more
- Crkl: (TS28, RNA in situ) PMID:16602821
- Lmo4: (TS28, immunohistochemistry) PMID:15805422
- Syt2: (TS22, RNA in situ) PMID:14681479
- Hdac6: (TS28, RNA in situ) PMID:16602821
- Mapkapk2: (TS28, knock-in reporter)
- Phip: (TS28, RNA in situ) PMID:16602821
- Pdgfrb: (TS22, RNA in situ) PMID:8018985
- Wnt2b (wingless-type MMTV integration siteWNT): (TS21, RNA in situ) PMID:17509151
- Pclo: (TS28, RNA in situ) PMID:16602821
- Csnk1g3: (TS28, RNA in situ) PMID:16602821
- Nr1d2: (TS22, RNA in situ) PMID:14681479
- Pofut2: (TS22, RNA in situ) PMID:12466854; (TS22, RNA in situ) PMID:14681479
- Bcl2l2: (TS28, RNA in situ) PMID:16602821
- Ppp2r5c: (TS28, RNA in situ) PMID:16602821
- Rexo1 (REX1, RNA exonuclease 1): (TS28, RNA in situ) PMID:16602821
- Sdc4: (TS22, RNA in situ) PMID:34321999
- Per2: (TS28, RNA in situ) PMID:16602821; (TS22, RNA in situ) PMID:14681479
- Snap25: (TS28, RNA in situ) PMID:16602821
- Odad1 (outer dynein arm docking complex subunit 1): (TS23, RNA in situ) PMID:21267068
- Ifnar2: (TS22, RNA in situ) PMID:12466854
- Ccnd1: (TS28, RNA in situ) PMID:16602821
- Apod: (TS28, RNA in situ) PMID:16602821
- Slc3a2: (TS23, RNA in situ) PMID:21267068
- Gstm5: (TS22, RNA in situ) PMID:14681479
- 4930507D05Rik: (TS28, RNA in situ) PMID:16602821
- Sgpl1: (TS23, immunohistochemistry) PMID:23041657
- Socs7: (TS28, RNA in situ) PMID:15494444; (TS23, RNA in situ) PMID:15494444
- Sez6: (TS28, RNA in situ) PMID:16602821
- Ptprg: (TS28, RNA in situ) PMID:16602821
- Atp5mc2: (TS22, RNA in situ) PMID:14681479
- Flt3: (TS28, RNA in situ) PMID:16602821
- Pyroxd1: (TS28, RNA in situ) PMID:16602821
- Ghr (growth hormone receptor): (TS28, RNA in situ) PMID:16602821
- Coxfa4: (TS22, RNA in situ) PMID:14681479
- Cth: (TS22, RNA in situ) PMID:14681479
- Suox: (TS22, RNA in situ) PMID:14681479
- Thsd7a: (TS28, RNA in situ) PMID:16602821
- Phyh: (TS22, RNA in situ) PMID:14681479
- Evl: (TS28, RNA in situ) PMID:16602821
- Osmr: (TS28, RNA in situ) PMID:12049776; (TS22, RNA in situ) PMID:12049776
- Bmpr1a: (TS28, RNA in situ) PMID:16602821
- Ca8: (TS28, immunohistochemistry) PMID:12531530
- Trpv4: (TS26, RNA in situ) PMID:29124201; (TS28, immunohistochemistry) PMID:25637662; 1 more
- Eed (embryonic ectoderm development): (TS28, RNA in situ) PMID:16602821
- Ndufa6: (TS22, RNA in situ) PMID:14681479
- Tmem176b: (TS22, RNA in situ) PMID:14681479; (TS28, RNA in situ) PMID:16814752
- Cables1: (TS28, RNA in situ) PMID:16602821
- Eif2b3: (TS28, RNA in situ) PMID:16602821
- Phf24: (TS28, RNA in situ) PMID:16602821
- Slc16a9 (solute carrier family 16 (monocarboxylic acid transporters), member 9): (TS23, RNA in situ) PMID:21267068
- Sox17: (TS28, RNA in situ) PMID:16602821
- Prkd1: (TS22, RNA in situ) PMID:16377259; (TS26, RNA in situ) PMID:16377259
- Hadha: (TS22, RNA in situ) PMID:14681479
- Brdt: (TS28, RNA in situ) PMID:16602821
- Clstn1: (TS28, RNA in situ) PMID:16602821
- Ass1 (argininosuccinate synthetase 1): (TS22, RNA in situ) PMID:14681479
- Itga4: (TS22, RNA in situ) PMID:14681479
- Ccnt1: (TS28, RNA in situ) PMID:16602821
- Mmp9: (TS21, RNA in situ) PMID:7493406
- Cacng7: (TS28, RNA in situ) PMID:16602821
- Slc16a3: (TS28, RNA in situ) PMID:16602821
- Gck: (TS22, RNA in situ) PMID:14681479
- Cd38: (TS22, RNA in situ) PMID:14681479
- Pik3r1: (TS28, RNA in situ) PMID:16602821
- Pcdh17: (TS22, RNA in situ) PMID:14681479
- Baiap2: (TS28, RNA in situ) PMID:16602821
- Cln8: (TS28, RNA in situ) PMID:16602821
- Acaca: (TS22, RNA in situ) PMID:14681479
- S1pr4: (TS28, RNA in situ) PMID:16602821
- Pou6f1: (TS28, RNA in situ) PMID:16602821
- Aimp1: (TS22, RNA in situ) PMID:10878614; (TS22, immunohistochemistry) PMID:10878614
- Crhr2: (TS28, RNA in situ) PMID:15514029; (TS28, RNA in situ) PMID:16602821
- Fyco1 (FYVE and coiled-coil domain containing 1): (TS28, RNA in situ) PMID:16602821
- Vwa3a: (TS23, RNA in situ) PMID:21267068
- Rrp8: (TS28, RNA in situ) PMID:16602821
- Kcnj9: (TS28, RNA in situ) PMID:16602821
- Pam16: (TS26, immunohistochemistry) PMID:12704206; (TS23, immunohistochemistry) PMID:12704206; 1 more
- Cars1: (TS22, RNA in situ) PMID:14681479
- Idh3a (isocitrate dehydrogenase 3 (NAD+) alpha): (TS22, RNA in situ) PMID:14681479
- Tagln3: (TS28, RNA in situ) PMID:16602821
- Adrb3: (TS28, RNA in situ) PMID:16602821
- Vldlr: (TS22, RNA in situ) PMID:14681479
- Ccnd2: (TS28, RNA in situ) PMID:16602821; (TS22, RNA in situ) PMID:14681479
- Pign: (TS28, RNA in situ) PMID:16602821
- Atxn10: (TS28, RNA in situ) PMID:16602821
- Pcyt1a: (TS28, RNA in situ) PMID:16602821
- Cfap92: (TS20, RNA in situ) PMID:15953540
- Ssbp3: (TS28, RNA in situ) PMID:16602821
- Ephx2: (TS22, RNA in situ) PMID:14681479
- Hmox1: (TS22, RNA in situ) PMID:14681479
- Myt1l: (TS28, RNA in situ) PMID:16602821
- Fhad1: (TS23, RNA in situ) PMID:21267068
- Rnf149: (TS22, RNA in situ) PMID:14681479
- Atp6v0b: (TS22, RNA in situ) PMID:14681479
- Cpt1a: (TS22, RNA in situ) PMID:34321999; (TS22, RNA in situ) PMID:14681479
- Phgdh: (TS23, immunohistochemistry) PMID:27596508
- Rnf4: (TS23, knock-in reporter) PMID:20696907
- Ckb: (TS28, RNA in situ) PMID:16602821
- Ccnc: (TS28, RNA in situ) PMID:16602821
- Prkn: (TS28, RNA in situ) PMID:16602821
- Ralb: (TS24, RNA in situ) PMID:11025226; (TS20, RNA in situ) PMID:11025226; 1 more
- Tcn2: (TS22, RNA in situ) PMID:34321999
- Tgfbr3: (TS22, RNA in situ) PMID:34321999
- Pla2r1: (TS28, RNA in situ) PMID:16602821
- Smpd1: (TS22, RNA in situ) PMID:14681479
- Rpp25: (TS22, RNA in situ) PMID:14681479
- Acadvl: (TS22, RNA in situ) PMID:14681479
- Psd2: (TS28, RNA in situ) PMID:15836626; (TS28, RNA in situ) PMID:16707115
- Eno1: (TS28, RNA in situ) PMID:16602821; (TS22, RNA in situ) PMID:14681479
- Adcy4: (TS22, RNA in situ) PMID:14681479
- Wfdc2: (TS28, RNA in situ) PMID:16602821
- Rhbdl3: (TS28, RNA in situ) PMID:16602821
- Cyp4v3: (TS28, RNA in situ) PMID:16602821
- Krit1: (TS26, RNA in situ) PMID:12204286; (TS28, RNA in situ) PMID:12204286; 1 more
- Hap1: (TS22, RNA in situ) PMID:14681479
- Bmpr2: (TS28, RNA in situ) PMID:16602821
- Adnp: (TS28, RNA in situ) PMID:16602821
- Fezf2: (TS28, RNA in situ) PMID:16602821
- Foxj1: (TS26, RNA in situ) PMID:21697387; (TS23, RNA in situ) PMID:21697387; 8 more
- Ppfia4: (TS28, RNA in situ) PMID:16602821
- Epb41: (TS28, RNA in situ) PMID:16602821
- Sult2b1: (TS22, RNA in situ) PMID:14681479
- Copg1 (coatomer protein complex, subunit gamma 1): (TS22, RNA in situ) PMID:14681479
- Caml: (TS28, RNA in situ) PMID:16602821
- Cyfip2: (TS28, RNA in situ) PMID:16602821
- Aup1: (TS28, RNA in situ) PMID:16602821
- Slc2a12: (TS23, RNA in situ) PMID:21267068; (TS22, RNA in situ) PMID:14681479
- Neto2: (TS28, RNA in situ) PMID:16602821
- Sirt1: (TS28, RNA in situ) PMID:16602821
- Sgk3: (TS23, RNA in situ) PMID:21267068; (TS22, RNA in situ) PMID:14681479
- Bmpr1b: (TS28, RNA in situ) PMID:16602821
- Sos1: (TS28, RNA in situ) PMID:16602821
- Snap91: (TS22, RNA in situ) PMID:34321999; (TS28, RNA in situ) PMID:16602821
- Cdc45: (TS28, RNA in situ) PMID:16602821
- Actl6a: (TS28, RNA in situ) PMID:16602821
- Pak1: (TS22, RNA in situ) PMID:14681479
- Api5: (TS28, RNA in situ) PMID:16602821
- Lpar4: (TS20, RNA in situ) PMID:20713964
- Epha3: (TS28, RNA in situ) PMID:16602821
- Mbd1: (TS28, RNA in situ) PMID:16602821
- Rdh5: (TS22, RNA in situ) PMID:14681479; (TS23, RNA in situ) PMID:21267068
- Tnk2: (TS28, RNA in situ) PMID:16602821
- Slc22a17: (TS22, RNA in situ) PMID:14681479; (TS28, RNA in situ) PMID:16602821
- Elf4: (TS22, RNA in situ) PMID:14681479
- Galnt12: (TS22, RNA in situ) PMID:14681479
- Akt3: (TS28, RNA in situ) PMID:16602821
- Plxnb1: (TS22, RNA in situ) PMID:14681479; (TS22, RNA in situ) PMID:15661641
- Suclg1: (TS22, RNA in situ) PMID:14681479
- Klf13: (TS22, RNA in situ) PMID:14681479
- Lratd2: (TS22, RNA in situ) PMID:34321999; (TS27, RNA in situ) PMID:14651920
- Rac1: (TS28, RNA in situ) PMID:16602821
- Atp11a: (TS25, RNA in situ) PMID:11015572; (TS28, RNA in situ) PMID:11015572; 1 more
- Fgf18: (TS22, RNA in situ) PMID:14681479
- Cdh5: (TS28, RNA in situ) PMID:16602821; (TS22, RNA in situ) PMID:14681479; 1 more
- Sebox: (TS28, RNA in situ) PMID:10922053
- Grhpr: (TS22, RNA in situ) PMID:14681479
- Ccl25: (TS28, RNA in situ) PMID:16602821
- Pofut3 (protein O-fucosyltransferase 3): (TS28, RNA in situ) PMID:16602821
- Notch2: (TS28, RNA in situ) PMID:16602821; (TS28, RNA in situ) PMID:7918097; 2 more
- Sem1: (TS22, RNA in situ) PMID:14681479
- Plcz1: (TS22, RNA in situ) PMID:14681479
- Qars1: (TS22, RNA in situ) PMID:14681479
- Prrx2 (paired related homeobox 2): (TS22, RNA in situ) PMID:14681479
- Slc1a5: (TS23, RNA in situ) PMID:21267068
- Cep164: (TS27, knock-in reporter) PMID:31990917
- Crabp1: (TS22, RNA in situ) PMID:14681479
- Med26: (TS28, RNA in situ) PMID:16602821
- Rgs5: (TS28, knock-in reporter)
- Pwp2: (TS22, RNA in situ) PMID:12466854
- Rspo1: (TS20, RNA in situ) PMID:14732490
- Hs6st2: (TS22, RNA in situ) PMID:15499561
- Adam12: (TS22, RNA in situ) PMID:34321999
- Arl6ip1: (TS28, RNA in situ) PMID:16602821
- Mvk: (TS22, RNA in situ) PMID:14681479
- Uqcr10: (TS22, RNA in situ) PMID:14681479
- Dnah1: (TS23, RNA in situ) PMID:21267068
- Vim: (TS28, RNA in situ) PMID:7720210; (TS22, RNA in situ) PMID:14681479
- Gdf7: (TS20, RNA in situ) PMID:20498066
- Lpcat2: (TS22, RNA in situ) PMID:34321999
- Lmo1: (TS22, RNA in situ) PMID:14681479
- Tyr: (TS28, RNA in situ) PMID:16602821
- Btg4 (BTG anti-proliferation factor 4): (TS28, RNA in situ) PMID:16602821
- Oca2: (TS23, RNA in situ) PMID:21267068
- Zer1: (TS28, RNA in situ) PMID:16602821
- 9630010G10Rik: (TS28, RNA in situ) PMID:16602821
- Foxn4: (TS28, RNA in situ) PMID:16602821
- Gstz1: (TS22, RNA in situ) PMID:14681479
- Cops7b: (TS28, RNA in situ) PMID:16602821
- Syn2: (TS28, RNA in situ) PMID:16602821
- Slco1a6: (TS23, RNA in situ) PMID:21267068
- Ndufb7: (TS22, RNA in situ) PMID:14681479
- Epb41l2 (erythrocyte membrane protein band 4.1 like 2): (TS28, RNA in situ) PMID:16602821
- Camta1 (calmodulin binding transcription activator 1): (TS28, RNA in situ) PMID:16602821
- Dazap1: (TS22, RNA in situ) PMID:14681479
- Dmrta2: (TS21, RNA in situ) PMID:22923088
- Fkbp2: (TS28, RNA in situ) PMID:16602821
- Smad6: (TS20, RNA in situ) PMID:11231077; (TS28, RNA in situ) PMID:16602821
- Emb: (TS23, RNA in situ) PMID:21267068; (TS22, RNA in situ) PMID:34321999
- Ebf2: (TS28, RNA in situ) PMID:16602821
- Calcb: (TS22, RNA in situ) PMID:14681479
- Fabp5: (TS28, RNA in situ) PMID:16602821
- Otx1: (TS22, RNA in situ) PMID:17953485; (TS22, RNA in situ) PMID:14681479; 1 more
- Hmgn1: (TS22, RNA in situ) PMID:14681479; (TS22, RNA in situ) PMID:12466854
- Snhg8: (TS22, RNA in situ) PMID:14681479
- Kcnab3: (TS28, RNA in situ) PMID:16602821
- Chaf1b: (TS22, RNA in situ) PMID:12466854; (TS22, RNA in situ) PMID:14681479
- Pdhb: (TS22, RNA in situ) PMID:14681479
- Srpk1: (TS22, RNA in situ) PMID:14681479
- Gnpnat1: (TS22, RNA in situ) PMID:14681479
- Mylk: (TS28, RNA in situ) PMID:16602821
- Abcb6: (TS28, RNA in situ) PMID:16602821
- Ogdh: (TS22, RNA in situ) PMID:14681479
